JUN HEPG2 HG19
Homo sapiens, ChEA3, ENCODE ChIP-seq library

Content: genes bound by the factor in one ENCODE ChIP-seq experiment

Putative targets (1801):
GALP, IKBKG, TXNL1, CHMP4C, UBXN8, GUK1, THAP3, PLS1, SNORD79, VEZF1, KIF18A, PPP2R2D, CCDC86, EXOC6B, MIRLET7A1, NFATC2, CHAF1A, USP36, BABAM1, SNTB1, BACH2, NAA60, ACTL7A, MRPS11, H3C2,
KLF11, H2BC15, PNPLA4, TMEM87B, BUD31, ZMYND11, FDXACB1, MARK2P9, TGS1, TBC1D15, SLC22A9, IL13RA2, OSBP, GPAT3, ZW10, ESYT2, IARS1, GDPD1, EEF1AKMT3, APBB2, EPHA2, SNORD114-24, LOXL3, DDX10, ZNF22,
RRAS, HINT2, CDC5L, ING4, A2M, MIR4661, KLF6, RAD21L1, LDLR, CLSTN3, CHI3L2, PDCL, PNLIPRP3, BICD2, S100A2, TRIM65, MIR549A, GOLT1B, ELL2, STK35, UGT2B7, PRDM10, RHOQ, RPS19, MIR556,
FAM13C, METTL4, TRIM2, TSPAN8, DCTN3, NIPA2, GNPDA1, CCDC59, YOD1, VOPP1, OSBPL6, KCNJ16, DPCD, NAA15, RNMT, POLD4, KRT18, TCF3, PHOSPHO2, TTC16, MIR4658, EEA1, WRAP53, RPS27, ENSA,
THBS2, CXCL8, CCDC124, USP12, DXO, PPRC1, TRAF3IP2-AS1, PSME4, B3GALNT2, PSMD3, STX18-AS1, BHLHA15, ERI3, NRBF2, FAS, CENPW, NAA25, NAT10, PLA2G6, STH, RPL13AP5, SND1, CCSER2, RP9, NELL2,
ZNF383, MIR3189, MIR4645, PEX5, MIR208A, MCF2L, GLS2, TRAF4, INTU, RIN2, IRF2BP2, SULT6B1, LUC7L2, PHF10, FUBP1, GEMIN2, AGT, GPR3, LRCH1, CCDC169, TSTD2, SNORD74, SLC7A1, ZNF410, SGTA,
CGB1, RHOF, GLIPR1L2, ZNF512, SENP2, TMEM116, BCL6, DUSP16, HCFC1, CABP5, N4BP1, H4C3, F5, FAHD2A, OSBPL9, CTNNA1, CSRNP1, APOLD1, STX12, TXNDC11, OSGEPL1, HAUS2, SPAG9, BRD10, ADGRG6,
CD2AP, GGACT, HTR3E, SLC25A32, PLPPR4, CIMAP1C, HPS5, ZNF750, ZNF77, LYVE1, NPHS2, XPNPEP3, DTNA, CCDC6, DNAJB2, CENPK, RPS27A, CRK, SH3GLB2, ABHD2, NDUFB6, APPBP2, SCARNA27, SPIRE1, PGS1,
LINC00111, TSGA10, PNN, COBL, ANXA2P2, COX18, PHYHIPL, MARCHF5, CYP3A5, RNF182, MMGT1, ACHE, NOS3, ZNF182, LRRC8A, AMFR, MTMR2, FLRT3, CCDC47, SARS1, BRD1, ASPHD1, FBXL3, LUZP1, ERP29,
CREBZF, HAAO, MIR376A2, COQ10B, HSCB, GTF2IRD1, UGT2B15, DDAH2, SDCBP, PPP1CC, TARS1, POLL, PCDH12, PLD3, TMBIM1, FNDC4, ITGAV, RYK, CTC1, RNF41, ANTXR1, CSTA, CLCN3, RAD18, DYNLT3,
BET1, FBXO4, LSM5, CCDC18, OCIAD2, GLRX, GPR137C, CRELD1, ZNF195, CDV3, ANXA3, VTRNA1-2, TNFRSF12A, AHSG, NINJ1, PARD6A, ADI1, HAL, MIR4779, UTP14C, FAM86EP, IFT20, EXOSC9, SCG2, QSER1,
ANKRD26, ZNF767P, SECISBP2, SLC25A37, CLEC14A, SLC25A36, YTHDC1, RPL23, NME1-NME2, USP30, SUPV3L1, CGA, SMARCAD1, MRPL23-AS1, CCDC28A, SH3RF2, TXNDC16, RALB, MIR3188, NAA16, CTDNEP1, SELENOI, ZFP92, TRAF2, MAL2,
TRIM47, PPP1R15B, TM4SF19-DYNLT2B, ABCE1, GPATCH11, TTC28, OR7A10, PEF1, TFB1M, AAK1, IKBIP, METTL15, SPATA2, EMC8, ANGPTL1, MDP1, LNX2, CNIH1, TMEM242, SNORD114-29, RSBN1L, KIAA1143, SCLT1, WHAMM, PLEKHH3,
GAPVD1, ZNHIT2, U2AF1L4, BMPR1A, ITPKC, ZNF266, MAP3K13, APOB, RBKS, SHPK, MIR3609, SSBP1, UFM1, FARS2, IFI16, SHH, P4HB, NSUN4, ZNF276, UBB, SPAG4, HIVEP1, TXNDC8, PARP4, PRNP,
ITIH4, SIRPD, MMP19, DCTN6, MYL12A, EEF1E1, NEAT1, SPTBN2, MESP2, BTG1, MED29, CBR4, CALCOCO2, COTL1, TPX2, DUSP14, ZNF121, PCNP, ERLIN2, NBR2, UPP1, SNAPC5, SORL1, SLC28A1, DNAJC1,
SRRD, CCN1, TAF11, H4C8, PRC1, H2AC14, SNORA71A, KIF20B, MALAT1, CEP95, ZNF562, MIR4458, GABARAPL1, USP48, REV3L, SNORA60, RBL1, MIR4668, SGMS2, ATP6V0C, HDAC7, RAPGEF6, UNK, IRGQ, PA2G4P4,
AURKA, YME1L1, YWHAH, XPO6, ARMC12, NDUFA9, TEX14, GCLM, SNX27, ZNF695, NCAPH2, KATNIP, SNORA75, FUT5, E2F6, NOP10, OR4K5, TMEM72-AS1, MAPKAPK5, IL23A, LINC00472, CYP3A43, H2AC15, WNT1, SPRY1,
GARIN1B, DUSP1, COLGALT1, PAEP, EFCAB14, CPA5, TMEM114, NUP214, GPX8, CREB3L2, PPARGC1A, CLUL1, RELA, CCDC71, SRPRA, FER, ACBD4, FAM110C, NCOA7, ATP5PO, GPX4, SLC38A7, RAD51C, CDC42BPA, ATG5,
PPM1D, SLC19A2, LTN1, KRTAP19-5, ZNF408, OLMALINC, KPNA7, CHPF, TGFBR2, UBR4, ARNT, ZNF620, SLC25A21, MIR3926-2, CTTN, CCNT2, H2BC14, ARG2, WDR82, NDUFS5, FAM107A, SGK2, HSD17B10, BFSP1, SINHCAF,
FBXL18, VPS45, ATP5ME, RAD23A, CARS2, DNAJA2, SULT4A1, MRPL4, GTPBP2, PLIN2, TEAD1, ZSCAN30, UBQLN1, SREBF1, ZNF593, STMND1, SLC25A48, CCNL1, SPACA5, KRT8, ISCU, ARFGAP1, BBS2, HHIPL1, ZNF548,
SNORD47, ZCRB1, TMEM187, FADD, ZBED3, STK40, RPL34, BUD13, ALOX5AP, RPRD2, MARCHF2, EIF4E, ACD, TIFAB, SNAR-G1, UVRAG, CNTROB, UMPS, VTN, SLC22A10, BRAF, ALG13, ID2B, LRRC23, NSMF,
PRM1, UBALD1, MIR554, SNX17, COQ7, METAP1, RFC1, DDI2, ZBTB5, TMEM39A, ARB2BP, DNAJC27-AS1, PPP1R15A, CCIN, TOR1AIP2, DHRS13, CLPB, ASGR1, TTK, PPP2CA, CKS2, ABCA15P, BIN3, CDK4, EIF5A2,
CD84, ADH4, APLF, TMTC4, RBM7, DISP1, LYRM1, FLYWCH2, SPATA2L, OR51Q1, GCNT3, TBC1D5, IL32, HEG1, ODF1, OPA3, BLOC1S6, INHBE, RNF166, MICOS10, MIR2861, CHDH, NECTIN2, FOXO3, TRMT5,
HCN4, AADAC, STRN3, CPSF4L, NEMP2, BCAR1, GABARAPL2, ZFAND3, ZNF319, MIRLET7F1, MIR4437, MIR376A1, CEACAM18, CASP10, GTF2H1, SYT11, ETFDH, UNC93A, MCCC1, MYH16, PIWIL2, SLC7A5P2, SLC25A45, NOLC1, BLTP3A,
TRAPPC2B, GOLPH3, SNRNP40, RNPS1, GCFC2, ZNF362, ADNP2, MIR376C, TDP2, DDX3Y, MTHFSD, MIR300, SELENOP, TMEM151A, SMARCA2, SOCS7, NFX1, CTNNBL1, LINC00525, KLF7, BCL10, NEU1, ZNF781, MIR3960, GHITM,
KCTD20, CSTF3, ZNF764, SNORD25, KIF15, PACRG, ZNF597, PRDM10-DT, MIR3926-1, IFT172, ZNF426, FAM177A1, SLC16A5, HPS3, RECQL, ENO1-AS1, ATP5PB, CHCHD2, TPT1, XKR6, NEK2, HCRT, ZNF184, ABCG2, SYNPO,
EIF3H, SPATA41, REPIN1, SNORD83A, PPFIBP1, ZNF561, MAGI3, ACLY, PAPLN, AHI1, DDX28, EIF4EBP2, FOSL1, FBXO42, HSPH1, RPN2, HULC, YWHAZ, OXSR1, LINC00313, FAM174A, WDR4, TXNDC12, CASP4, SLC22A15,
ZBTB10, FLCN, GCLC, BTBD19, COQ8B, SARAF, MFN2, IKZF5, HLF, TP53INP2, OC90, MIR654, RIN1, MAGOH, NF1, UBE4A, ZNF543, DNAJB3P, ZFP91, CHTOP, SHC4, SPTLC3, DUSP3, CLEC4M, KDM5C,
HERC4, FBXO44, HGD, B4GALT2, GNG5, CCNB1IP1, MICALL1, MIR935, HK2, TMEM128, MIR1539, MED30, DHRS1, AARS1, USP9X, CDK11A, RBPJ, PDE7A, BABAM2, TNFAIP3, ATP9B, TBCCD1, SLC35H1, RAB39B, TTC3P1,
TSFM, ZNF668, CRTAM, KNL1, EFTUD2, SKIL, ARSB, FRA10AC1, STX18, CDC42, AKR1C6P, CENPN, SCNN1D, RBMS1, RAB6A, LCE3D, MIR4667, HSPB1, MBL2, TINF2, SLC7A11, CNDP2, VPS37B, DHRS12, MAD2L1BP,
LPXN, SDSL, PLD1, SH3BP2, ASAH2, TTC39B, RASSF10, PLA2G4C, ADIPOR1, MARCHF3, ZNF687, UBN2, RAN, DNAJC27, NELFA, RCE1, NDRG1, SWI5, ADAR, FAM131A, LDLRAD1, LYZL6, GLRX2, CD248, TAF9,
GPCPD1, TRUB1, OR56A3, DDO, FOXJ3, ZNF782, NFE2L2, ZNF644, IFT57, IKBKE, MAST2, SPATA7, PIP5KL1, SNORD87, MTTP, ZNG1E, TNFAIP1, LIAS, SART3, TMEM68, ERAL1, JUND, SYAP1, ZNF839, RRM2,
GCHFR, ATXN1, ZBTB40, MAFF, PLPP6, SFT2D3, SLC35C1, CNN3, CDC14B, SH2D5, METTL1, CCDC61, NUDT21, CENATAC, CLDN16, ZNF227, NUFIP1, CASQ1, SLC25A33, SESTD1, AGMO, TUBD1, ZSCAN31, VNN3P, OR5T3,
PEDS1, PANK2, AKAP17A, IGFBP1, RAB1A, CARD6, MIR21, CDNF, EEF2, DLD, BDKRB2, PDAP1, DNAJC12, DDX5, CDC37L1, FGF20, SURF4, MVK, DNAH6, SCN10A, ESS2, KRIT1, AHI1-DT, SNORD81, ZNF883,
PREB, AZI2, SLC36A4, DHRS3, SNORD27, HECTD1, RNF139, C5, JUN, H2BC12, TMED7, BIRC2, GOLGA2, DGCR8, LRRC58, TFG, DNAAF19, ZZEF1, PRKN, ACOX3, OBSL1, TMEM198, ZNF148, RPPH1, KMT2E-AS1,
SPATA24, ZNF721, KLHL5, FSTL1, OTUB2, RAB25, NIM1K, NUP42, UBE2H, MBLAC1, FCRLB, VPS4B, DDX51, TMEM144, SPACA4, SYNGR3, MIA2, PRRT4, NBEAL1, OR10A6, SERPINB9P1, NABP1, MIR4262, PVALB, TIMM44,
TSEN15, SNORD31, ENTPD3-AS1, PCBP1-AS1, MIR4303, CDK9, ZDHHC4, OSGIN1, TMF1, PLEK, ISG20, NDC80, EIF3J, DUSP8, SNORD80, SNORD29, MIR922, RAD17, SNORD114-20, GLTPD2, DPH3, MYLK4, DNM1, ARHGAP28, MAP3K10,
MAGOHB, CNKSR3, NDUFB9, SEPTIN1, TAF7, PNPLA2, ACTA2, DOK2, ATG7, TXNDC5, CENPH, HAUS5, TBC1D9, UFSP2, CHRNA1, PPBPP2, BDP1, VASP, AP2B1, GCC1, SPEN, ZC3H12D, BLK, PAF1, PRRG4,
MIR651, ORMDL1, SLC25A15, H4C16, SHCBP1L, FOXRED1, RANBP6, MIR26A2, BBS1, TOMM40, PI4K2B, TBC1D22B, SLC30A9, DIRAS3, IMPDH2, IGSF8, RBPMS, NSD2, UGT2B4, TAF2, PTPN11, ZNF678, TTYH1, GAS5, ATP5MC2,
SLC9A1, MCC, MIR4774, MYADM, H4C2, PTP4A1, ROCK2, MIR1181, TM9SF4, S100A13, SNORD114-28, MIR376B, RBBP6, SRI, FAM111B, SNORA21, MTBP, SOCS2, SPAST, GTF3C2, RANBP10, MIMS1, ABITRAM, H2AC20, CPXCR1,
ZNF335, INSIG2, EHF, GPR108, SLC3A2, AP4B1, ZNF217, LAPTM4A, YTHDC2, DDX27, ZC3H4, ZNF669, HOMER1, LIPT1, FAM53B, B3GAT3, MIR4729, DOCK3, PSENEN, LNPK, CBR3, ELL, ING3, H2BC21, CDK11B,
DDX19A, CHMP1B, UGT2A3, PPP1R2, FAM186A, DHX30, POP5, MIR3661, BEST3, TAC1, KRT28, CYCS, ZNG1C, CDCA5, SLC35F5, CWC25, MMAB, F13B, GOT1, FBXO48, HECA, TFCP2, ADGRG3, NR0B2, DDX60L,
ELF1, KPNA5, COX8A, MTMR4, ZNF438, PKD1L3, HSPB8, GTF3A, XBP1, MMP13, NARS2, DCLRE1B, GPX1, RICTOR, LRRC57, CD109, NUBPL, TTC1, MRPL1, SNX24, OPN3, AVPI1, MORC2, TUBB2A, CCDC25,
ELP1, MRTFA, UXS1, HBP1, RAB2A, EXT1, UBXN4, TUBA1C, DOCK7, LINC00239, IL17RE, MIR4423, IHH, RBP4, MRPL46, TP53RK, POP4, BSN, ELOVL5, PDCD11, THBS1, NLRC4, HACL2, BCRP2, TMEM217,
RPS6KA1, GPX7, DNM1L, TMED5, MIR760, FUNDC2, ROCK1P1, PATE2, RALGAPA1, ZFPL1, VAV2, TAF10, ATP5F1D, ID1, MRPS15, NPC1, ABCC11, GRSF1, RND1, SNORD109A, RPRD1A, KIAA0319L, DUS2, CYTOR, KLHL15,
LRIF1, ZNF646, KIF3B, OCIAD1, TRMT10A, SF1, OR6C2, DNAJC14, C4BPB, SNORD30, SPAM1, KMT2E, F3, CTU2, AGTPBP1, CHCHD5, DDX18, AP4S1, BCL9L, PBK, AZIN1, RNF7, NUDCD3, MIR4787, CYP4F11,
GLT6D1, SCYL3, SIRPG, PLA2G7, UBALD2, NUP98, RPS29, TXNRD2, OR56A5, PEDS1-UBE2V1, RUSC1-AS1, MIR4757, FTL, WIPI1, GPN1, EXOC6, NTMT2, CENPE, MIR1208, LONP1, PDRG1, RRP12, TCEANC, CD86, TRIM42,
GTF2F1, DNAI1, FKBP15, ZNF284, SAA3P, ALS2, GBE1, ANAPC10, MIR4663, EIF2S3, COX4I1, KLKP1, AIG1, PPWD1, UBAP1, CCDC121, LONRF3, ACTR2, LGR5, ARIH1, MRS2, EGLN1, PAK1, LARS1, ABLIM1,
UBN1, SLC10A1, CCL15, MIR4665, GPR183, INPP5A, MIR4322, GLS, ANKIB1, TRIB1, ARPC5L, NOAZFP, ZNF219, MGAT4A, AGFG2, ZNF772, FNBP4, DNAJB11, MIR4530, RHOJ, CAP2, FN3KRP, DAAM1, DCUN1D3, TBCC,
FN1, CTSO, ZBTB21, DNTTIP1, GDF15, CDADC1, LIN54, SNX29, BSN-DT, JADE1, URGCP-MRPS24, SOCS5, UGT1A3, PGAP2, PRECSIT, VPS28, LYPLA2, MIR4733, TRNT1, EFL1, H2AJ, GATAD1, RNF34, PAXBP1, CNOT9,
TSC22D2, RBP1, POLR1H, CUTA, ADRM1, ZNF555, EVI5L, PHC2, FAN1, EIF2B4, IQGAP3, H2AC12, RNU5F-1, CLTB, PTK2, SAXO2, SLC45A4, CTNNAL1, TATDN1, ZNF181, PRPF38A, TRMT44, TET2, S1PR2, SNORD28,
TRPC4AP, POLR1D, IL31RA, MIR4295, VAMP5, SLK, CHEK2, CELSR3, SREBF2, IL4R, SLC2A8, ABHD4, KRTAP3-1, SSR3, MIR4483, GTF3C1, GMDS, XPO1, C2CD5, CARS1, APOH, ASXL2, ZNF165, HERPUD1, ANKRD37,
CCL20, RANBP3L, MBIP, PCDHB15, CGREF1, MOCOS, SEC23A, ANKRD1, MREG, FBXO2, PXT1, ZNF32-AS3, ZNF274, FEM1A, STX7, HLA-DQA1, TMCO2, RNASE7, ATL3, CCNI, PPP2R5B, C1S, CIDEC, PLEKHG4, WDR77,
PHF8, PAQR3, GLA, HSPA14, ANAPC2, BEST1, OLFML3, KRT42P, RFX1, HPD, BCAS2, EPB41, NOCT, ZNF554, DUSP10, IGF1, RASSF3, ORMDL3, GEM, LETM2, SNHG1, CLCN4, NOC4L, ENO1, CAPN11,
RANGAP1, RPL24, NECAP1, DYNLT1, MIR3148, CDH13, NPTN, UBP1, ACADSB, APOA2, DDIT3, JOSD1, ACTR1B, FAM76A, RBP5, PLA2G2A, MLF1, GLYCTK, SLC5A11, DEPDC4, CALM2, PRKDC, PKDCC, SAG, CCT4,
COX10, AGTRAP, SCAMP5, FOSB, ACAD9, PEX13, MTRF1L, PTRH1, FBXO34, ATP4B, DCAF10, EIF4EBP3, CNPY1, PACRGL, SNORD76, ZFAND2B, ZCCHC17, ZNF606, ARHGEF33, MRPS31, DAP, SIK1, F11R, PRPF19, ZNF483,
CMTR1, GALM, ACTBL2, LINC00222, ARHGAP25, N4BP2, NAGPA, IFT81, DCUN1D5, SYNGR1, PDE4A, ZFP69B, SULT1C2, MED23, MIR4471, DEPDC5, SFRP4, LPP, DHX36, MIR1296, SNORD20, MCM4, TES, KCNN3, ZNF512B,
COPB2, MIR3175, PPP2CB, TMX4, HNMT, IRGM, NUCB2, ZNF547, DLEU2, TP53, DENND5A, OTC, PCBP1, NUP153, NCBP1, MYL6, FRAT1, JMY, HCAR3, HNRNPH2, SNORD114-27, TBL1X, MCL1, IRF2BPL, DACT3,
TMEM140, UBC, SAT1, ITFG2, SEC23B, SCN2B, SEC61A1, ZNF576, SLC20A1, DNAI3, CDC37, MIR4738, XRN2, LAPTM4B, RPLP2, WFDC3, PLK4, TBCA, ODAD4, EIF1, OR2T10, MAOA, ALDH1B1, AVL9, LMF2,
OXNAD1, LMNB1, SPATA12, CTH, MIR4462, ASAP1, MRPL13, PIGG, DSCR9, H4C5, TFPI, MPZL3, LEKR1, DIAPH3, THADA, MIR4756, ZNF24, LMNA, PTPRH, IER5, TM4SF19, OR6C3, APOBEC3B, TRAPPC1, DKK1,
RPS6KB1, SPRED2, ANKRD22, H2AC16, BRCA1, ZBED8L, ZNF300P1, FGB, IGSF23, NFXL1, LPP-AS2, ARHGAP1, MRPL55, NEK1, LMNB2, FGG, DEFB133, SLC12A4, PSTK, GJD4, RNF38, GCC2, CLDN6, MRPS30, GCA,
KLC1, KMT5C, UGGT2, RPP14, SNORD114-21, KRT80, SLC10A5, PLA2G12B, SCOC, IQCN, ZXDB, SNORD75, MAGT1, SSNA1, PLIN1, RTN4, MRPL58, MRPL57, SLC7A6, BSDC1, RCVRN, HEMK2, PCDHGC5, RFC3, RPL13A,
ZNF337, MTO1, KRTAP10-5, MIR4727, ZNF821, NUP133, CSTF1, HES4, TRIP6, SCHIP1, PYCR1, HPS4, APOBEC1, ST13, SNORD114-22, STAT6, TMCO6, ORC1, ANLN, CCNH, MANSC1, ZBTB37, GLO1, SPIN3, FAM76B,
ZNF460, UGT1A8, ATP5MC1, TMEM198B, MASTL, PHACTR2, CAMTA1, AMOTL2, KYAT1, PTPRS, DDX21, LINC00265, UTS2B, KRTAP2-4, SARM1, DGCR2, CHD2, BTF3L4, PLS3, FOSL2, DDX42, PMS1, ESYT1, FBXL20, RSL24D1,
TSPAN31, TBL1Y, CHMP4B, MIR3153, ZNF271P, BLOC1S4, PINX1, GMCL2, PPHLN1, F2, RAB17, GPALPP1, SULT1C5P, BUB1B, RPA3, MACROD2-AS1, PPA1, ZFP91-CNTF, SNX5, STK17A, SLC31A1, FSCN1, RND2, RAB30, DAPK3,
TNKS2, ZNF317, BTG3, POT1, LINC01618, FBXO38, KLRG2, DCAF13, GGT1, PURB, WARS2, USP22, CENPA, ECH1, ZNF804A, TNFRSF19, PFAS, CD2BP2, TBC1D25, PIGU, ARHGAP19-SLIT1, LINC00161, HACD1, MIR3651, TMED7-TICAM2,
SACM1L, ERCC1, LGALSL, NR4A3, GBP2, PLCD3, PSMD9, MIR548H2, ATN1, CNOT6L, PAFAH1B2, MATCAP2, MOSPD3, DCP1A, GSPT1, PPIL2, OGFOD1, MIR3134, AHCYL1, UBE3B, IL17RB, TMCC2, TAS2R13, STARD3NL, UACA,
MIR3684, SLFN12, SPTBN5, GLYR1, KATNB1, DSC2, SERPINA6, CYB5D2, SOS2, RPL9, FAM53C, PRORSD1P, TIPRL, ACOT13, MYEF2, SERPINF1, H2AC4, SCYL2, TRAPPC12, MIR4510, H2BC8, ARHGAP19, SNORD78, SLC38A6, SNORD22,
MIR3143, DYRK1A, APOC1, ARMC5, TJP1, LBR, KRT5, RNF44, RBM42, NMRAL2P, KCNJ3, GSTO1, MXD1, ERRFI1, NGDN, RIPK2, CDH5, ZFYVE27, APTX, DHCR24, CAMK2D, SCAF1, DESI2, NUDT18, CHMP3,
NR1D1, DIPK1A, IBTK, AKR1C4, CLU, ABCG1, KLHL12, RAB11B, ZBTB11, CDC42EP1, OSM, DPY19L2P1, SAA4, RNY4, PUM3, BMP2K, RBM25, SNORA84, TUG1, MIR1297, DLEU7, SAAL1, INHA, FOXA1, APOL3,
IGF2R, RASSF4, SERTAD2, SNORD26, ANKS1A, LAP3, NALCN, IBA57, PHF12, ATP5MK, STXBP3, H2AC8, SEZ6L2, LARP7, EMP3, POGLUT3, KPNA2, C1D, CCDC169-SOHLH2, EIF6, PLEKHA7, CEP57, PARP2, PABIR3, PCDHB6,
AKR1D1, TUBGCP3, ANKRD16, DYNLT4, VTRNA1-1, FRAS1, H2AC19, NME1, ACSS3, KBTBD8, LAMC1, IL13RA1, TMEM237, TSPAN1, SLC20A2, GRB10, KIF2C, GORASP2, SNORD114-23, FGL1, NEXN, HAVCR1, CEP295, TPP1, SLC4A7,
AMN1
